Organism: Rattus norvegicus
Source: Gene Ontology annotations
Aspect: biological process
Evidence codes: IEA electronic annotation; IGI genetic interaction; IMP mutant phenotype; ISO sequence orthology; ISS sequence or structural similarity

Genes annotated directly (7):
- Tnfrsf1b (TNF receptor superfamily member 1B): involved in, ISO
- Sphk1 (sphingosine kinase 1): involved in, IMP PMID:28284343; ISS; ISO
- Cd200r1 (CD200 receptor 1): involved in, IGI with UniProtKB:P04218 (occurs in nervous system) PMID:10981966; IEA
- Cd200r1l (CD200 receptor 1-like): involved in, IEA
- Ptgs2 (prostaglandin-endoperoxide synthase 2): involved in, ISS; ISO
- Dagla (diacylglycerol lipase, alpha): involved in, ISS; IEA; ISO
- Cd200 (Cd200 molecule): involved in, IGI with Cd200r1 (occurs in nervous system) PMID:10981966

Further genes annotated to more specific terms (31):
Ifnb1 Csf1r Ctsc Cst7 Ldlr Cx3cl1 Atm Clec16a Kcnn4 Cd200l1 Nupr1 Trem2 Mir206 Ccr1 Lrrk2 Tafa3 Calhm2 Mapk3 Mapk1 Hspa4 Nr1d1 Ccl5 Syt11 Igf1 Ttbk1
Stap1 Sbno1 Grn Mmp8 Ttc1 Plcg2

GO term: regulation of neuroinflammatory response
Any process that modulates the frequency, rate or extent of neuroinflammatory response.
Identifier: GO:0150077
Parent terms: is a regulation of inflammatory response
Regulates: regulates neuroinflammatory response
Child terms with annotated genes: positive regulation of neuroinflammatory response (18); negative regulation of neuroinflammatory response (15); regulation of microglial cell activation (18)
